Transcription factor: NKX2-3 (NK2 homeobox 3)
Species: Homo sapiens
Database: ChEA3 tissue library, lung
Content: genes co-expressed with the factor in samples of this tissue

Co-expressed genes (300):
GSC, PIP5K1A, SF3B4, FADD, ADRA2C, CDX2, TARS2, ZNF628, GBX2, SRP54, ZNF687, MCIDAS, KREMEN2, ILF2, PKMYT1, RRM2, GAPDH, RP11-109L13.5, TFAP2A, LNP1, RNF31, HOXC10, WRAP53, RP11-540D14.8, HNRNPAB,
DHX37, BRMS1L, NKX2-8, ENSA, H2AC3P, VPS72, OR10AE3P, CRTC2, CALR3, CDCA3, C19orf81, CTD-2139B15.1, ALYREF, MRPL9, RP11-474G23.1, CTTN, VAX2, BP-2171C21.6, RP11-49P4.7, HAPLN2, RTEL1, NAGS, ATXN7L2, PSMD4, TCHH,
TRAIP, AC006486.9, RFC5, RPS6KB2, RAD51AP1, SLC39A1, H2BC7, KIF4B, UNCX, HJURP, TDRKH, H2BC13, PUS1, RAD54L, RANBP1, UFSP1, PHB2, AC006538.4, CCDC137, MMP17, WDR4, HES1, DDX12P, AC005307.3, CDC45,
LRPPRC, AURKB, RCC1, DDX27, WDR70, TROAP, BCL2L12, RP11-77K12.1, OR8B9P, AJM1, PITX3, AC145212.1, CHTF18, KCNK15, USP39, IER5L, GATA4, H2BC15, CTD-2554C21.1, ZNF123P, NOC4L, TMPOP1, ISL2, RPS21, FOXL2,
SLC45A1, NOP58, RP11-475E11.9, RBM15, DAP3, VARS1, H3C8, BOLA2P1, PSMB4, NCAPH, DNAJC11, ANKRD63, TEDC1, TK1, MECR, KIFC1, PFDN6, MRPS30, SRSF9, ETV4, ZNF324B, RNGTT, ACAD9, PANK4, H2AC10P,
LYSMD1, ORC1, LHX5, CT62, PPFIA1, RP11-53M11.5, GPHN, ZNRF2P3, CTB-14A14.2, TAF13, GATAD2B, IGHMBP2, CKS1B, RP11-96L14.8, PRORP, UBE2T, NOP2, PRDM13, VSIG8, RP11-977G19.10, NPM3, RP5-862P8.3, H4C3, EEF1A2, MAGOH,
AF131216.1, EXOSC3, UBE2S, CDC6, IRF2BPL, RP1-34B20.21, AC018712.2, ABCC11, TEDC2, KLF2P3, DAMA-236L13.20, CTB-60B18.22, SACK1D, CTD-2006C1.13, RP1-169K13.3, TPCN2, ZFP64, WT1, THEM4, C12orf57, HROB, RMND1, CTPS1, EMG1, EPN3,
IGF2BP3, FANCG, PPAN, H2BC4, RBM14-RBM4, CIP2A, H2AC11, BRME1, UBE2C, HOXD11, BUB1, GARIN5A, RFC3, NDOR1, ISYNA1, MELK, SNRPA, PTCD3, SART3, SNX6, CDCA8, PAX3, RRP9, EDC3, OTP,
GSTP1, RP11-22B23.1, CCDC142, RPS21P8, PSMD1, NCAPG2, GJB7, PEX14, CRH, TMEM52, MYBBP1A, RP11-302M6.4, DUSP29, RBM19, DENND4B, MTNR1A, CBY3, PCSK4, POLR2A, MAGOHB, CTD-3105H18.16, ADGRF3, PAQR4, TEKT4P2, CDCA2,
PDSS1, DDN, PMF1-BGLAP, ZNF786, POLR2D, H4C16, PTBP1, CCDC61, THUMPD2, INCENP, AC104532.2, HOXC11, SF3A2, JTB, RRP7BP, PYCR3, CACTIN, TGIF1, RPIA, FASTKD4, CCDC140, MSH2, RAD1, SIRT6, DBF4B,
AC004987.10, XXBAC-BPG246D15.9, INO80B, IPO4, TMEM259, KISS1R, ZNF586, ARHGEF39, KRT78, LDHB, CYP1A1, REEP4, FIGNL2, SRSF2, TFAP2C, ID3, MAP3K14, TOE1, ADCK5, OAT, BAZ1A, ECI1, SLCO4A1, PRCC, PPIA,
DDX31, RHOT2, TELO2, CCDC71, MRPL38, C5orf34, KCTD13, FZR1, CBX8, KLF14, NSUN2, HNRNPA2B1, TMEM217, BMF, DIAPH3, MCM10, PMS2P4, CDK8, EZH2, PMS2, PPP6R3, NUP155, PPP1CA, IFT80, RP11-561C5.4
